Organism: Mus musculus
Source: Gene Ontology annotations
Aspect: molecular function
Evidence codes: IBA biological aspect of ancestor; IDA direct assay; IEA electronic annotation; IPI physical interaction; ISO sequence orthology

Genes annotated directly (7):
- Cd81 (CD81 antigen): enables, IEA; ISO
- Cd4 (CD4 antigen): enables, IEA; ISO
- Cd74: enables, IPI with UniProtKB:P06345 PMID:7985028; IEA; IBA
- Lag3 (lymphocyte-activation gene 3): enables, IDA PMID:12209638; IDA (occurs in T cell) PMID:12421911; IDA PMID:35413245; IDA PMID:35761082; 5 more
- Marchf8 (membrane associated ring-CH-type finger 8): enables, IPI with H2-Ab1 PMID:16785530
- Fcrl6 (Fc receptor-like 6): enables, ISO
- Col2a1 (collagen, type II, alpha 1): enables, IEA; ISO

GO term: MHC class II protein binding
Binding to a major histocompatibility complex class II molecule; a set of molecules displayed on cell surfaces that are responsible for lymphocyte recognition and antigen presentation.
Identifier: GO:0042289
Synonyms: major histocompatibility complex class II binding
Parent terms: is a MHC protein binding
Child terms with annotated genes: MHC class II protein binding, via antigen binding groove (1)
